# procentriole replication complex (GO:0120099)

Organism: Homo sapiens
Source: miEAA, GO Annotations indirect mature

microRNAs (45):
hsa-miR-192-5p hsa-miR-412-3p hsa-miR-17-5p hsa-miR-877-3p hsa-miR-27b-3p hsa-miR-4753-3p hsa-miR-24-3p hsa-miR-6837-3p hsa-miR-383-3p hsa-miR-6515-3p hsa-miR-197-3p hsa-miR-92b-3p hsa-miR-142-3p hsa-miR-1236-3p hsa-miR-1229-3p hsa-miR-5693 hsa-miR-16-5p hsa-miR-301a-3p hsa-miR-4779 hsa-miR-18a-3p hsa-miR-3160-5p hsa-miR-30c-5p hsa-miR-4266 hsa-miR-6833-3p hsa-miR-30b-5p
hsa-miR-21-5p hsa-miR-4284 hsa-miR-20a-5p hsa-miR-26b-5p hsa-miR-6754-3p hsa-miR-454-5p hsa-miR-651-5p hsa-miR-186-5p hsa-miR-7977 hsa-miR-615-3p hsa-miR-4486 hsa-miR-215-5p hsa-miR-18a-5p hsa-miR-3178 hsa-miR-4768-5p hsa-miR-193b-3p hsa-miR-26a-5p hsa-miR-4695-5p hsa-miR-6809-3p hsa-miR-15a-5p
